GO term: insulin-like growth factor receptor signaling pathway
Species: Bos taurus
Database: Gene Ontology annotations
Description: The series of molecular signals initiated by a ligand binding to an insulin-like growth factor receptor on the surface of a target cell, and ending with the regulation of a downstream cellular process, e.g. transcription.
Identifier: GO:0048009
Synonyms: IGF receptor signaling pathway; IGF receptor signalling pathway
Parent terms: is a cell surface receptor protein tyrosine kinase signaling pathway
Aspect: biological process
Evidence codes: IBA biological aspect of ancestor; IEA electronic annotation; ISS sequence or structural similarity

Genes annotated directly (5):
- GIGYF1 (GRB10 interacting GYF protein 1): involved in, IBA
- IGF1 (insulin like growth factor 1): involved in, IEA; ISS; IBA
- IGF1R (insulin like growth factor 1 receptor): involved in, IBA; ISS
- IRS1 (insulin receptor substrate 1): involved in, IBA; IEA
- PIK3R1 (phosphoinositide-3-kinase regulatory subunit 1): involved in, ISS

Genes annotated directly: involved in, IEA (9):
AKT1 GHR GRB2 IRS2 MAP2K5 MAPK3 PDPK1 PIK3CA RAF1
